increased gastrointestinal tumor incidence
Mus musculus (genes given as human orthologs), Harmonizome dataset MPO Gene-Phenotype Associations

greater than the expected number of tumors originating in the gastrointestinal system in a given population in a given time period (Mammalian Phenotype Ontology, MP_0010279)

Link: http://www.informatics.jax.org/searches/Phat.cgi?id=MP:0010279
Set type: phenotype
Association: gene-phenotype associations from phenotyping studies of knockout mice
Measurement: association by various assays depending on phenotype

Genes (50):
MUC2, BUB1B, CDKN2A, SMAD4, RASSF1, STK11, KIT, HTATIP2, LIG4, TGFB1, APC, TES, SSBP2, TNK1, B3GNT6, POLE, NUDT1, SIRT2, CDX2, PAX6, SMAD3, MSH6, SMURF2, MEN1, PPARD,
CTNNB1, MSH3, TFF1, GNAI2, LTBP4, PTEN, SGO1, NLRP6, MSH2, TPX2, PTCH1, HELQ, TP53, LZTS1, GAST, PINX1, TCF7, MLH1, POLD1, NUAK2, A4GNT, TLR2, NFE2L2, DCC, IL10
